Organism: Mus musculus
Source: Mouse Genome Informatics, Mammalian Phenotype annotations of single-gene genotypes
Further genes annotated only to more specific terms: 2730

Genes whose perturbation gives this phenotype (7):
- Creb3 (cAMP responsive element binding protein 3): Creb3<Gt1Mbac>/Creb3<+> PMID:35637262
- Mstn (myostatin): Mstn<Cmpt>/Mstn<+> PMID:9335610
- Mul1 (mitochondrial ubiquitin ligase activator of NFKB 1): Mul1<tm1.1Hmmc>/Mul1<tm1.1Hmmc> PMID:28273895
- Notch2 (notch 2): Notch2<tm1.1Hhtg>/Notch2<+> PMID:28856714
- Ptpn1 (protein tyrosine phosphatase, non-receptor type 1): Ptpn1<tm1Bbk>/Ptpn1<tm1Bbk> PMID:10891488
- Samd4 (sterile alpha motif domain containing 4): Samd4<m1Btlr>/Samd4<m1Btlr> PMID:24799716
- Scube3 (signal peptide, CUB domain, EGF-like 3): Scube3<m1Mhda>/Scube3<m1Mhda> PMID:27815347

Phenotype: abnormal body composition
aberrant relative amount and distribution of bone, body fat, muscle or lean tissue mass
Identifier: MP:0005451
Parent terms: is a growth/size/body region phenotype
Child terms with annotated genes: abnormal body water content (11); abnormal lean body mass (729); abnormal body fat mass (90); abnormal total tissue mass (2225); abnormal body mass index (37)
